Organism: Caenorhabditis elegans
Source: WormBase anatomy annotations

Genes expressed here (6):
- egl-18 (Putative transcription factor egl-18): WBPaper00004833
- elt-6 (Transcription factor elt-6): WBPaper00040986; WBPaper00004833
- hcp-3 (Histone H3-like centromeric protein hcp-3): uncertain, WBPaper00005281
- hlh-2 (Helix-loop-helix protein hlh-2): WBPaper00002826
- pes-1 (Forkhead box protein pes-1): WBPaper00001926
- pha-4 (Defective pharyngeal development protein 4): WBPaper00040986; WBPaper00031983

Genes expressed here: WBPaper00040986 (22):
attf-4 C25D7.10 cdc-5L ceh-21 ceh-36 ceh-41 dhhc-10 die-1 dsl-1 eef-1A.1 eor-1 fkh-4 hlh-3 lin-26 madf-10 myrf-2 pbrm-1 R144.3 saeg-2 sup-37 swsn-7 T22C8.3

Structure: ABalpappp
embryonic cell
Identifier: WBbt:0006459
Parent terms: is a embryonic cell
